Magnesium Sulfate
Homo sapiens, Probes & Drugs

Targets (9):
- CACNA1A (calcium voltage-gated channel subunit alpha1 A): blocker, inhibitor
- CACNA1C (calcium voltage-gated channel subunit alpha1 C): blocker, inhibitor
- CACNA1D (calcium voltage-gated channel subunit alpha1 D): blocker, inhibitor
- CACNA1F (calcium voltage-gated channel subunit alpha1 F): blocker, inhibitor
- CACNA1S (calcium voltage-gated channel subunit alpha1 S): blocker, inhibitor
- CACNB1 (calcium voltage-gated channel auxiliary subunit beta 1): blocker, inhibitor
- CACNB2 (calcium voltage-gated channel auxiliary subunit beta 2): blocker, inhibitor
- CACNB3 (calcium voltage-gated channel auxiliary subunit beta 3): blocker, inhibitor
- CACNB4 (calcium voltage-gated channel auxiliary subunit beta 4): blocker, inhibitor
